Organism: Homo sapiens
Source: ChEA3 tissue library, fibroblast
Content: genes co-expressed with the factor in samples of this tissue

Co-expressed genes (300):
CECR2, DCP2, FAM169A, LIN28A, CXADR, TRIM71, BEND4, LIN28B, FHIP1A, ZNF525, IGF2BP1, USP44, PRKCQ, TET1, P2RY1, TC2N, ADGRV1, SALL4, WNK3, RESF1, CCDC88C, JARID2, L1TD1, GCNT2, GRID2,
PIM2, RP11-255H23.2, SALL2, ZFP42, MDN1, ESRP1, JMJD1C, F11R, POU2F1, ZNF121, ZNF678, TUNAR, FZD3, ACVR2B, BNIP3P9, AASS, STK26, SINHCAF, NANOG, ZNF92, IQGAP2, VWDE, CD24, AIF1L, ZNF732,
TRIM24, KLHL23, RP5-862P8.2, ARFGEF3, VASH2, GABRB3, SEPHS1, MYCN, CRIPTO, SEMA6A, LCK, SET, NLN, DNMT3B, PLA2G3, STRBP, KIF21B, ZNF93, TUBB2B, RP11-313J2.1, N4BP3, KDM6A, HMGCR, RIMS4, RBM47,
ADD2, FGFR2, G3BP1, CAMKV, CRIP3, PROKR1, SORL1, PHC1, HOOK1, TMEM125, N4BP2, JADE1, CBX2, KLHDC7A, CHD7, KDF1, RCC2, PPP1R16B, POLR3G, ZNF850, RAB11FIP4, GRK3, IL17RD, GPRIN2, TTC9,
PDE7A, MAP7, TERF1, GLDC, CGNL1, EPHA1, USP9X, CACNA1B, ZNF43, PLEKHH1, CALN1, MAL2, TEX15, FHDC1, PALD1, KLKB1, SNRPN, FNBP1L, CORO2A, CCDC141, HMGB3, VRTN, HSP90AB1, SCG3, AQP4,
KCNG3, CTA-246H3.8, AFDN, USP28, RP4-591B8.2, DGKK, COBL, LRATD2, SMARCC1, PROM1, GULP1, TICRR, AP1M2, RASGEF1A, HELLS, KCNK5, IGF2BP3, MED12L, NKAIN1, NR6A1, PREX2, DENND1C, NLGN4X, DUSP16, ZNF681,
CDH3, TAFA4, SYNE2, IGSF21, CTD-2561J22.2, NPM1, NUP205, TMEM151B, EPB41L4B, JPH1, MYO5C, ALMS1, TENT5B, ENTREP1, CHST4, CBLC, WDHD1, CHML, PSIP1, ANAPC1, SLC7A3, ARL5B, ZNF204P, PNMA3, PAK1,
LRBA, GABRQ, EPB41, ZNF462, ZNF398, FGF19, NKX1-2, RIMS3, MTCO1P48, ORC1, ZNF714, PAWR, ZNF695, MTRNR2L11, PAICS, ARID3B, CNMD, LRRN1, PRKX, ZNF724, TDRP, ATCAY, ADCY2, SYT6, PHLPP1,
TAF4B, HTR7, PLEKHG4B, TMEM97, RIF1, RBM12B, CCND2, PRSS45P, BLM, HSPD1, KDM1A, RP11-554D14.2, MBTD1, FREM2, MAP3K9, PHF21B, NLRP2, ARHGAP19, ZDHHC22, ZNF551, LIG3, PKIB, MTF2, KNOP1, UGT8,
GALNT17, RAB19, PPM1E, SP4, ZNF826P, PDZD4, UNC13A, KIRREL2, GLS2, CALB1, PROK2, DNA2, PAIP2B, PCDH11X, MYSM1, NASP, WNK2, ZNF730, WSCD1, GRIP1, NUDT10, PPM1B, RP4-725G10.4, KDR, RYR2,
FGFBP3, KNTC1, NFE2L3, SMARCA5, ANKRD18CP, RCOR2, PRDM14, CRMP1, SACK1F, B3GALT1, XRCC5, XRCC2, AGTPBP1, H1-3, PPM1H, DEPDC1B, GRB7, PTBP3, BUB1B, PLCH1, PCDHA11, FUBP1, TTLL4, H2BC14, CCNB1IP1,
LLGL2, RAB39A, PROKR2, ZSCAN10, GINS1, NUP155, PPAT, SLC16A1, DSG2, CUX2, IGDCC3, LRRC8B, SPINT1, AGPAT5, EPCAM, RFWD3, B3GAT1, HTR2C, SOX13, RIMKLB, HOMER1, RASL11B, RP11-520B13.8, FGFR4, LDHB

Transcription factor: ZNF107 (zinc finger protein 107)
